# P00047 PDGF signaling pathway

Organism: Homo sapiens
Source: miEAA, miRWalk Pathways mature

microRNAs (163):
hsa-let-7a-5p, hsa-let-7b-5p, hsa-let-7c, hsa-let-7c-5p, hsa-let-7d-5p, hsa-let-7e-5p, hsa-let-7f-5p, hsa-let-7g-5p, hsa-miR-1-3p, hsa-miR-100-5p, hsa-miR-101-3p, hsa-miR-103a-3p, hsa-miR-106a-5p, hsa-miR-106b-5p, hsa-miR-10a-5p, hsa-miR-10b-5p, hsa-miR-1180-3p, hsa-miR-122-5p, hsa-miR-1226-3p, hsa-miR-1229-3p, hsa-miR-124-3p, hsa-miR-125a-5p, hsa-miR-125b-5p, hsa-miR-126-3p, hsa-miR-128-3p,
hsa-miR-1292-5p, hsa-miR-1296-5p, hsa-miR-130b-3p, hsa-miR-132-3p, hsa-miR-133a-3p, hsa-miR-133b, hsa-miR-135a-5p, hsa-miR-139-5p, hsa-miR-140-3p, hsa-miR-141-3p, hsa-miR-142-3p, hsa-miR-143-3p, hsa-miR-145-5p, hsa-miR-146a-5p, hsa-miR-146b-3p, hsa-miR-148a-3p, hsa-miR-148b-3p, hsa-miR-149-5p, hsa-miR-155-5p, hsa-miR-15a-5p, hsa-miR-15b-5p, hsa-miR-16-5p, hsa-miR-17-3p, hsa-miR-17-5p, hsa-miR-181a-5p,
hsa-miR-181c-5p, hsa-miR-181d-5p, hsa-miR-182-5p, hsa-miR-184, hsa-miR-185-5p, hsa-miR-186-5p, hsa-miR-18a-3p, hsa-miR-18a-5p, hsa-miR-191-5p, hsa-miR-1914-3p, hsa-miR-1914-5p, hsa-miR-192-5p, hsa-miR-193b-3p, hsa-miR-194-5p, hsa-miR-195-5p, hsa-miR-196a-5p, hsa-miR-197-3p, hsa-miR-199a-3p, hsa-miR-19a-3p, hsa-miR-19b-3p, hsa-miR-200a-3p, hsa-miR-200b-3p, hsa-miR-200c-3p, hsa-miR-204-5p, hsa-miR-208a-3p,
hsa-miR-20a-5p, hsa-miR-20b-5p, hsa-miR-21-5p, hsa-miR-214-3p, hsa-miR-215-5p, hsa-miR-217-5p, hsa-miR-22-3p, hsa-miR-221-3p, hsa-miR-222-3p, hsa-miR-223-3p, hsa-miR-23b-3p, hsa-miR-24-2-5p, hsa-miR-24-3p, hsa-miR-25-3p, hsa-miR-26a-5p, hsa-miR-26b-5p, hsa-miR-27a-3p, hsa-miR-28-5p, hsa-miR-296-3p, hsa-miR-29a-3p, hsa-miR-29b-3p, hsa-miR-29c-3p, hsa-miR-30a-5p, hsa-miR-30b-5p, hsa-miR-30c-5p,
hsa-miR-31-5p, hsa-miR-32-5p, hsa-miR-320a-3p, hsa-miR-320b, hsa-miR-324-3p, hsa-miR-324-5p, hsa-miR-330-5p, hsa-miR-331-3p, hsa-miR-335-5p, hsa-miR-337-3p, hsa-miR-339-5p, hsa-miR-33a-5p, hsa-miR-340-5p, hsa-miR-342-3p, hsa-miR-346, hsa-miR-34a-5p, hsa-miR-34b-3p, hsa-miR-34b-5p, hsa-miR-34c-5p, hsa-miR-362-3p, hsa-miR-373-3p, hsa-miR-375-3p, hsa-miR-376a-3p, hsa-miR-378a-3p, hsa-miR-378a-5p,
hsa-miR-421, hsa-miR-423-3p, hsa-miR-423-5p, hsa-miR-424-5p, hsa-miR-425-5p, hsa-miR-429, hsa-miR-433-3p, hsa-miR-449c-5p, hsa-miR-451a, hsa-miR-483-5p, hsa-miR-484, hsa-miR-497-5p, hsa-miR-503-5p, hsa-miR-505-3p, hsa-miR-510-5p, hsa-miR-520b-3p, hsa-miR-5787, hsa-miR-615-3p, hsa-miR-622, hsa-miR-7-5p, hsa-miR-708-5p, hsa-miR-744-3p, hsa-miR-744-5p, hsa-miR-766-3p, hsa-miR-769-5p,
hsa-mir-877, hsa-miR-877-3p, hsa-miR-877-5p, hsa-miR-9-5p, hsa-miR-92a-3p, hsa-miR-92b-3p, hsa-miR-92b-5p, hsa-miR-93-3p, hsa-miR-93-5p, hsa-miR-935, hsa-miR-96-5p, hsa-miR-98-5p, hsa-miR-99a-5p
